perineuronal satellite cell
Danio rerio, Alliance of Genome Resources curated wild-type expression

A non-neuronal cell that surrounds the neuronal cell bodies of the ganglia.

Identifier: ZFA:0009237
Synonyms: perineural satellite cell
Parent terms: is a glial cell (sensu Vertebrata)
Aspect: zebrafish anatomy

Genes expressed here (2):
- foxd3 (forkhead box D3): (Pharyngula:Prim-5, RNA in situ) PMID:17258188
- mbpa (myelin basic protein a): (Larval:Day 4, RNA in situ) PMID:27790787
